Kinase: MOS (MOS proto-oncogene, serine/threonine kinase)
Species: Homo sapiens
Database: KEA3, mentha library
Content: binding partners from mentha

Interacting proteins (75):
BIRC6, HSP90AB1, MINDY3, FYN, KRT15, NUDC, CCDC33, HOMER3, GOLGA6A, MTMR9, HECW2, HSF2, KRT33B, PSTPIP1, ATRIP, ASB6, KAT6B, KRT31, CCDC102B, AHSA2P, AARSD1, KRT13, DZIP1, MAP2K2, GRAP2,
GFAP, KIFC3, STIP1, STK25, LZTS2, MYOD1, TRAF2, ZBTB2, MIPOL1, PPP5C, FKBP5, TTC1, STUB1, MLF1, SSX2IP, MID2, SGTA, KRT40, PPP2R5A, USHBP1, ACTN2, CACYBP, CCNDBP1, DYDC1, CCDC136,
STK26, KRT34, NUDCD3, IKZF1, CALCOCO2, HSP90AA1, CBY2, KCTD6, TRAF1, FKBPL, PSMD2, KIFAP3, TRIM27, SEC24C, PPP2R5E, BICD2, CDC37, RHOU, MTUS2, BAG2, GOLGA2, KRT27, PICK1, NOTCH2NLA, CLUH
